manganese ion transport
Bos taurus, Gene Ontology annotations

The directed movement of manganese (Mn) ions into, out of or within a cell, or between cells, by means of some agent such as a transporter or pore.

Identifier: GO:0006828
Parent terms: is a transition metal ion transport
Child terms with annotated genes: manganese ion transmembrane transport (9)
Aspect: biological process
Evidence codes: IBA biological aspect of ancestor; IEA electronic annotation; ISS sequence or structural similarity

Genes annotated directly (7):
- SLC11A2 (solute carrier family 11 member 2): involved in, IBA
- TMEM165 (transmembrane protein 165): involved in, IEA
- SLC11A1 (solute carrier family 11 member 1): involved in, IEA; ISS; IBA
- LOC112441543 (natural resistance-associated macrophage protein 2-like): involved in, IBA
- SLC30A10 (solute carrier family 30 member 10): involved in, IBA; IEA
- SLC41A2 (solute carrier family 41 member 2): involved in, IEA
- ATP2C1 (ATPase secretory pathway Ca2+ transporting 1): involved in, ISS; IBA

Further genes annotated to more specific terms (3):
- SLC39A14 (solute carrier family 39 member 14)
- SLC39A8 (solute carrier family 39 member 8)
- TRPM2 (transient receptor potential cation channel subfamily M member 2)
